Disease: retinitis pigmentosa 19
Species: Xenopus laevis
Database: Alliance of Genome Resources disease annotations
Description: A retinitis pigmentosa that has material basis in mutation in the ABCA4 gene on chromosome 1p22.
Identifier: DOID:0110354
Synonyms: RP19
Parent terms: is a autosomal recessive disease; is a retinitis pigmentosa
Evidence codes: IEA electronic annotation

Associated genes (1):
- abca4.L (ATP binding cassette subfamily A member 4 L homeolog): implicated via orthology, IEA based on ABCA4 (Hsa)
